GO term: interleukin-17-mediated signaling pathway
Species: Canis lupus familiaris
Database: Gene Ontology annotations
Description: The series of molecular signals initiated by interleukin-17 binding to its receptor on the surface of a target cell, and ending with the regulation of a downstream cellular process, e.g. transcription.
Identifier: GO:0097400
Synonyms: IL-17-mediated signaling pathway; IL-17-mediated signalling pathway; interleukin-17-mediated signalling pathway
Parent terms: is a cytokine-mediated signaling pathway; part of cellular response to interleukin-17
Aspect: biological process
Evidence codes: IBA biological aspect of ancestor; IEA electronic annotation

Genes annotated directly: involved in, IEA (7):
- IKBKE (inhibitor of nuclear factor kappa B kinase subunit epsilon)
- IL17RA (interleukin 17 receptor A)
- NOTCH1 (notch receptor 1)
- TRAF2 (TNF receptor associated factor 2)
- TRAF3IP2 (TRAF3 interacting protein 2)
- TRAF5 (TNF receptor associated factor 5)
- USP25 (ubiquitin specific peptidase 25)

Genes annotated directly: involved in, IBA (4):
IL17RE, IL17REL, IL17RB, IL17RD
